Organism: Bos taurus
Source: Gene Ontology annotations
Aspect: biological process
Evidence codes: IEA electronic annotation; ISS sequence or structural similarity

Genes annotated directly (1):
- CARTPT (CART prepropeptide): involved in, ISS; IEA

GO term: positive regulation of epinephrine secretion
Any process that activates or increases the frequency, rate or extent of the regulated release of epinephrine.
Identifier: GO:0032812
Synonyms: positive regulation of adrenaline secretion; up regulation of epinephrine secretion; up-regulation of epinephrine secretion; upregulation of epinephrine secretion
Parent terms: is a regulation of epinephrine secretion; is a positive regulation of catecholamine secretion
Regulates: positively regulates epinephrine secretion
